Organism: Xenopus tropicalis
Source: Alliance of Genome Resources disease annotations
Further genes annotated only to more specific terms: 758
Evidence codes: IEA electronic annotation

Associated genes (36):
- nmt2 (N-myristoyltransferase 2): implicated via orthology, IEA based on nmt-1 (Cel)
- il10 (interleukin 10): implicated via orthology, IEA based on Il10 (Rno)
- fasn (fatty acid synthase): implicated via orthology, IEA based on fasn-1 (Cel)
- acaca (acetyl-CoA carboxylase alpha): implicated via orthology, IEA based on pod-2 (Cel)
- adra2a (adrenoceptor alpha 2A): marker via orthology, IEA based on Adra2a (Rno)
- hmox1 (heme oxygenase 1): marker via orthology, IEA based on Hmox1 (Rno)
- myod1 (myogenic differentiation 1): implicated via orthology, IEA based on Myod1 (Rno)
- il10ra (interleukin 10 receptor subunit alpha): implicated via orthology, IEA based on Il10ra (Rno)
- tnr (tenascin R): implicated via orthology, IEA based on TNR (Hsa)
- lpl (lipoprotein lipase): implicated via orthology, IEA based on LPL (Hsa)
- prtn3 (proteinase 3): implicated via orthology, IEA based on Elane (Rno)
- casq1 (calsequestrin 1): implicated via orthology, IEA based on CASQ1 (Hsa)
- xdh (xanthine dehydrogenase): marker via orthology, IEA based on Xdh (Rno)
- acacb (acetyl-CoA carboxylase beta): implicated via orthology, IEA based on pod-2 (Cel)
- alas1 (5'-aminolevulinate synthase 1): marker via orthology, IEA based on Alas1 (Rno)
- ptn (pleiotrophin): marker via orthology, IEA based on Ptn (Rno)
- hmgcr (3-hydroxy-3-methylglutaryl-CoA reductase): implicated via orthology, IEA based on HMGCR (Hsa)
- obscn (obscurin, cytoskeletal calmodulin and titin-interacting RhoGEF): implicated via orthology, IEA based on OBSCN (Hsa)
- clu (clusterin): implicated via orthology, IEA based on CLU (Hsa)
- ctsb (cathepsin B): marker via orthology, IEA based on Ctsb (Rno)
- slc26a2 (solute carrier family 26 member 2): implicated via orthology, IEA based on SLC26A2 (Hsa)
- afg2b (AFG2 AAA ATPase homolog B): implicated via orthology, IEA based on AFG2B (Hsa)
- ap1g1 (adaptor related protein complex 1 subunit gamma 1): implicated via orthology, IEA based on AP1G1 (Hsa)
- col1a1 (collagen, type I, alpha 1): marker via orthology, IEA based on Col1a1 (Rno)
- nmt1 (N-myristoyltransferase 1): implicated via orthology, IEA based on nmt-1 (Cel)
- prkcd (protein kinase C delta): marker via orthology, IEA based on Prkcd (Rno)
- ngf (nerve growth factor): implicated via orthology, IEA based on Ngf (Rno)
- atp2a2 (ATPase, Ca++ transporting, cardiac muscle, slow twitch 2): implicated via orthology, IEA based on ATP2A2 (Hsa)
- itga7 (integrin subunit alpha 7): implicated via orthology, IEA based on ITGA7 (Hsa)
- tubg1 (tubulin gamma 1): implicated via orthology, IEA based on TUBG1 (Hsa)
- col3a1 (collagen, type III, alpha 1 (Ehlers-Danlos syndrome type IV, autosomal dominant)): marker via orthology, IEA based on Col3a1 (Rno)
- myog (myogenin): marker via orthology, IEA based on Myog (Rno)
- ampd3 (adenosine monophosphate deaminase 3): implicated via orthology, IEA based on AMPD3 (Hsa)
- cpt2 (carnitine palmitoyltransferase 2): implicated via orthology, IEA based on CPT2 (Hsa)
- MGC69353 (cytochrome p450 related MGC69353): implicated via orthology, IEA based on CYP2C8 (Hsa)
- slc16a1 (solute carrier family 16 member 1): implicated via orthology, IEA based on SLC16A1 (Hsa)

Disease: muscular disease
A musculoskeletal system disease that affects the muscles.
Identifier: DOID:0080000
Synonyms: muscle disorder; muscle disorders; muscular diseases
Parent terms: is a musculoskeletal system disease; is a neuromuscular disease
Child terms with annotated genes: Gamstorp-Wohlfart syndrome (2); Chanarin-Dorfman syndrome (5); glycogen storage disease X (1); very long chain acyl-CoA dehydrogenase deficiency (2); Carey-Fineman-Ziter syndrome (1); Marinesco-Sjogren syndrome (1); Ehlers-Danlos syndrome kyphoscoliotic type 2 (1); arthrogryposis multiplex congenita (63); Uruguay faciocardiomusculoskeletal syndrome (1); familial periodic paralysis (9); diaphragm disease (53); systemic primary carnitine deficiency disease (2); myofascial pain syndrome (3); myotonic disease (35); fibromyalgia (24); muscle tissue disease (623); chronic fatigue syndrome (16); Rhabdomyolysis (6); Muscle Rigidity (9); Mitochondrial DNA Depletion Syndrome, Myopathic Form (1); Myalgia (2); Musculoskeletal Pain (2); Muscle Weakness (13); Craniomandibular Disorders (2); Contracture (35); Muscle Spasticity (20); tendinitis (5)
